GO Biological Process Annotations 2023
Organism: Homo sapiens
Source: Harmonizome
curated annotations of genes with biological processes

## regulation of histone H3-K9 methylation
Any process that modulates the frequency, rate or extent of the covalent addition of a methyl group to the lysine at position 9 of histone H3. (Gene Ontology, GO_0051570)
Genes: BRCA1, EHMT1, EHMT2, INSL6, KDM1A

## nuclear-transcribed mRNA catabolic process, no-go decay
The chemical reactions and pathways resulting in the breakdown of the transcript body of a nuclear-transcribed mRNA with stalls in translation elongation. (Gene Ontology, GO_0070966)
Genes: CNOT6, CSDE1, HBS1L, PELO

## TIRAP-dependent toll-like receptor signaling pathway
Any series of molecular signals generated as a consequence of binding to a toll-like receptor where the TIRAP/MAL adaptor mediates transduction of the signal. Toll-like receptors directly bind pattern motifs from a variety of microbial sources to initiate innate immune response. (Gene Ontology, GO_0035664)
Genes: TIRAP

## regulation of protein localization to endosome
Genes: ANKRD13A

## positive regulation of sterol biosynthetic process
Genes: ABCG1, FGF1, PRKAA1, SH2D2A, SREBF1, SREBF2

## positive regulation of mitochondrial membrane potential
Any process that activates or increases the frequency, rate or extent of establishment or extent of a mitochondrial membrane potential, the electric potential existing across any mitochondrial membrane arising from charges in the membrane itself and from the charges present in the media on either side of the membrane. (Gene Ontology, GO_0010918)
Genes: AKT1, AKT2, BAD, MTLN, TCL1A, VCP

## positive regulation of post-translational protein modification
Genes: EGR1

## regulation of protein localization to presynapse
Genes: DVL1, WNT7A

## regulation of exonuclease activity
Genes: TERF1, TERF2

## protein localization to T-tubule
A process in which a protein is transported to, or maintained in, the T-tubule. The T-tubule is an invagination of the plasma membrane of a muscle cell that extends inward from the cell surface around each myofibril. (Gene Ontology, GO_0036371)
Genes: ANK2, ASB3

## positive regulation of heparan sulfate binding
Genes: APOE

## retrograde trans-synaptic signaling by lipid
Genes: DAGLA

## tachykinin receptor signaling pathway
The series of molecular signals generated as a consequence of a tachykinin, i.e. a short peptide with the terminal sequence (Phe-X-Gly-Leu-Met-NH2), binding to a cell surface receptor. (Gene Ontology, GO_0007217)
Genes: GRK2, GRK5, TACR1, TACR2, TACR3

## establishment of protein localization to telomere
Genes: ACD, BRCA2, NABP2, POT1, TERT, ZNF827

## atrial cardiac muscle cell differentiation
Genes: NKX2-5, NKX2-6

## GDP-fucose transmembrane transport
Genes: SLC35C1

## regulation of inositol-polyphosphate 5-phosphatase activity
Any process that modulates the rate or frequency of inositol-polyphosphate 5-phosphatase activity, the catalysis of the reactions: D-myo-inositol 1,4,5-trisphosphate + H2O = myo-inositol 1,4-bisphosphate + phosphate, and 1D-myo-inositol 1,3,4,5-tetrakisphosphate + H2O = 1D-myo-inositol 1,3,4-trisphosphate + phosphate. (Gene Ontology, GO_0010924)
Genes: PLEK

## pyrimidine nucleobase transmembrane transport
Genes: SLC29A1, SLC29A2, SLC29A3

## peptidyl-serine trans-autophosphorylation
The phosphorylation of a peptidyl-serine to form peptidyl-O-phospho-L-serine on an identical protein. For example, phosphorylation by the other kinase within a homodimer. (Gene Ontology, GO_1990579)
Genes: ERN1

## bud outgrowth involved in lung branching
The process in which a region of the lung epithelium initiates an outgrowth. (Gene Ontology, GO_0060447)
Genes: FGF10

## vitamin D receptor signaling pathway
The series of molecular signals generated as a consequence of a vitamin D receptor binding to one of its physiological ligands. (Gene Ontology, GO_0070561)
Genes: CYP24A1, CYP27B1, PIM1

## negative regulation of histone H4 acetylation
Any process that decreases the rate, frequency, or extent of histone H4 acetylation, the modification of histone H4 by the addition of an acetyl group. (Gene Ontology, GO_0090241)
Genes: CTBP1

## negative regulation of organ growth
Any process that stops, prevents, or reduces the frequency, rate or extent of growth of an organ of an organism. (Gene Ontology, GO_0046621)
Genes: PTEN, SLC6A4, WWC1, WWC2, WWC3

## negative regulation of mast cell chemotaxis
Genes: RIN3

## mitochondrial coenzyme A transmembrane transport
Genes: SLC25A16

## very long-chain fatty acid beta-oxidation
Genes: ACOX1

## regulation of mitochondrial transcription
Genes: CHCHD10, METTL4, MTRES1

## regulation of ferroptosis
Genes: AIFM2, GPX4, SLC39A7, SLC7A11, TMEM164

## intracellular phosphate ion homeostasis
Any process involved in the maintenance of an internal steady state of phosphate ions at the level of a cell. (Gene Ontology, GO_0030643)
Genes: ENPP1, GCM2, SLC34A1, SLC34A2, SLC34A3, XPR1

## Golgi calcium ion transport
The directed movement of calcium ions (Ca2+) into, out of or within the Golgi apparatus. (Gene Ontology, GO_0032472)
Genes: ATP2C1, TMEM165

